dendritic spine organization
Mus musculus, Gene Ontology annotations

A process that is carried out at the cellular level which results in the assembly, arrangement of constituent parts, or disassembly of a dendritic spine. A dendritic spine is a specialized protrusion from a neuronal dendrite and is involved in synaptic transmission.

Identifier: GO:0097061
Synonyms: dendritic spine organisation
Parent terms: is a postsynapse organization; is a neuron projection organization
Child terms with annotated genes: dendritic spine morphogenesis (22); dendritic spine maintenance (12)
Aspect: biological process
Evidence codes: IGI genetic interaction; IMP mutant phenotype; ISO sequence orthology; ISS sequence or structural similarity

Genes annotated directly (12):
- Pick1 (protein interacting with C kinase 1): involved in, ISS; ISO
- Bcas2 (BCAS2 pre-mRNA processing factor): acts upstream of or within, IMP (occurs in dentate gyrus) PMID:27713508
- Xlr4b (X-linked lymphocyte-regulated 4B): acts upstream of or within, IGI with Xlr4a PMID:32113966
- Grin2a (glutamate receptor, ionotropic, NMDA2A (epsilon 1)): involved in, ISO
- Gabrb3 (GABRB3, gamma-aminobutyric acid type A receptor subunit beta 3): acts upstream of or within, IMP PMID:26627235
- Arf1 (ARF GTPase 1): involved in, ISS; ISO
- Xlr4a (X-linked lymphocyte-regulated 4A): acts upstream of or within, IGI with Xlr4b PMID:32113966
- Rph3a (rabphilin 3A): involved in, ISO
- Cntnap2 (contactin associated protein-like 2): involved in, IMP (part of dendritic spine maintenance; occurs in pyramidal neuron) PMID:31141683
- Lgmn (legumain): involved in, IGI with UniProtKB:P10636 (occurs in apical dendrite; occurs in CA1 field of hippocampus) PMID:25326800
- Chrna7 (cholinergic receptor, nicotinic, alpha polypeptide 7): involved in, IMP (occurs in CA1 field of hippocampus; occurs in hippocampal neuron; occurs in postsynapse) PMID:23270857
- Dlg4 (discs large MAGUK scaffold protein 4): involved in, ISO

Further genes annotated to more specific terms (31):
- Abl2 (ABL proto-oncogene 2, non-receptor tyrosine kinase)
- Cdc42 (cell division cycle 42)
- Ckap5 (cytoskeleton associated protein 5)
- Ctnnd2 (catenin delta 2)
- Cttn (cortactin)
- Dip2a (disco interacting protein 2 homolog A)
- Dock10 (dedicator of cytokinesis 10)
- Dvl1 (dishevelled segment polarity protein 1)
- Epha5 (Eph receptor A5)
- Ephb1 (Eph receptor B1)
- Ephb2 (Eph receptor B2)
- Ephb3 (Eph receptor B3)
- Hdac6 (histone deacetylase 6)
- Igf1r (insulin-like growth factor I receptor)
- Insr (insulin receptor)
- Ints6 (integrator complex subunit 6)
- Itga3 (integrin alpha 3)
- Itpka (inositol 1,4,5-trisphosphate 3-kinase A)
- Mtmr2 (myotubularin related protein 2)
- Myo5b (myosin VB)
- Pak3 (p21 (RAC1) activated kinase 3)
- Prmt3 (protein arginine N-methyltransferase 3)
- Pten (phosphatase and tensin homolog)
- Septin7 (septin 7)
- Shank1 (SH3 and multiple ankyrin repeat domains 1)
- Shank3 (SH3 and multiple ankyrin repeat domains 3)
- Tanc1 (tetratricopeptide repeat, ankyrin repeat and coiled-coil containing 1)
- Trem2 (triggering receptor expressed on myeloid cells 2)
- Wasl (WASP like actin nucleation promoting factor)
- Wnt7a (WNT family member 7A)
- Zfp365 (zinc finger protein 365)
